Disease: female-restricted syndromic X-linked intellectual disability 99
Species: Caenorhabditis elegans
Database: Alliance of Genome Resources disease annotations
Description: A syndromic X-linked intellectual disability characterized by delayed psychomotor development, mild to moderate intellectual disability, and a wide range of additional congenital anomalies that has material basis in heterozygous mutation in the USP9X gene on chromosome Xp11.4.
Identifier: DOID:0112025
Synonyms: MRXS99F; syndromic X-linked intellectual developmental disorder 99, female-restricted; syndromic X-linked mental retardation 99, female-restricted; X-linked female restricted facial dysmorphism-short stature-choanal atresia-intellectual disability
Parent terms: is a syndromic X-linked intellectual disability; is a X-linked dominant disease
Evidence codes: IEA electronic annotation

Associated genes (1):
- T24B8.7 (UBA domain-containing protein): implicated via orthology, IEA based on USP9X (Hsa)
